TWIST1 (twist family bHLH transcription factor 1)
Homo sapiens, TFLink, small-scale evidence

Targets (37):
- MMP2 (matrix metallopeptidase 2): chromatin immunoprecipitation assay, inferred by curator [GTRD, ReMap, TRRUST]; PMID 20646316, 29087512, 29126285, 27924024
- FN1 (fibronectin 1): chromatin immunoprecipitation assay, inferred by curator [GTRD, TRRUST]; PMID 20646316, 29087512, 27924024
- BCL2 (BCL2 apoptosis regulator): chromatin immunoprecipitation assay, inferred by curator [GTRD, ReMap, TRRUST]; PMID 29126285, 29087512, 23095743, 27924024
- ICAM1 (intercellular adhesion molecule 1): chromatin immunoprecipitation assay, inferred by curator [ReMap, TRRUST]; PMID 29087512, 29126285, 17487558
- MAPK1 (mitogen-activated protein kinase 1): inferred by curator [TRRUST]; PMID 23222305, 29087512
- MAPK3 (mitogen-activated protein kinase 3): inferred by curator [TRRUST]; PMID 23222305, 29087512
- NF1 (neurofibromin 1): chromatin immunoprecipitation assay, inferred by curator [ReMap, TRRUST]; PMID 29126285, 29087512, 19051271
- ATM (ATM serine/threonine kinase): inferred by curator [TRRUST]; PMID 29087512, 19051271
- ILK (integrin linked kinase): chromatin immunoprecipitation assay, inferred by curator [GTRD, TRRUST]; PMID 29087512, 19051271, 27924024
- GDF15 (growth differentiation factor 15): chromatin immunoprecipitation assay, inferred by curator [GTRD, ReMap, TRRUST]; PMID 29126285, 29087512, 19051271, 27924024
- TIMP1 (TIMP metallopeptidase inhibitor 1): chromatin immunoprecipitation assay, inferred by curator [ReMap, TFe_via_DoRothEA, TRRUST]; PMID 29087512, 29126285, 22458515, 19513566
- CTPS1 (CTP synthase 1): chromatin immunoprecipitation assay, inferred by curator [ReMap, TRRUST]; PMID 29126285, 29087512, 19051271
- CDH2 (cadherin 2): chromatin immunoprecipitation assay, inferred by curator [GTRD, ReMap, TRRUST]; PMID 29126285, 29087512, 21796367, 27924024
- FZR1 (fizzy and cell division cycle 20 related 1): chromatin immunoprecipitation assay, inferred by curator [GTRD, ReMap, TRRUST]; PMID 29126285, 21876555, 20053763, 27924024, 22899291, 15311212 and 3 more
- DKK1 (dickkopf Wnt signaling pathway inhibitor 1): inferred by curator [TRRUST]; PMID 18453541, 29087512
- YBX1 (Y-box binding protein 1): inferred by curator [TRRUST]; PMID 19318582, 29087512, 21876555
- SRPX (sushi repeat containing protein X-linked): inferred by curator [TRRUST]; PMID 29087512, 19051271
- RAP1A (RAP1A, member of RAS oncogene family): chromatin immunoprecipitation assay, inferred by curator [GTRD, TRRUST]; PMID 29087512, 19051271, 27924024
- CDH1 (cadherin 1): inferred by curator [TFe_via_DoRothEA, TRRUST]; PMID 22458515, 21876555, 20053763, 22899291, 15311212, 29087512 and 2 more
- DNM3 (dynamin 3): chromatin immunoprecipitation assay, inferred by curator [GTRD, ReMap, TRRUST]; PMID 29087512, 18033314, 29126285, 27924024
- MYB (MYB proto-oncogene, transcription factor): inferred by curator [TRRUST]; PMID 29087512, 19051271
- AKT2 (AKT serine/threonine kinase 2): inferred by curator [TFe_via_DoRothEA, TRRUST]; PMID 22458515, 29087512, 22982861, 21876555
- RBL2 (RB transcriptional corepressor like 2): inferred by curator [TRRUST]; PMID 29087512, 19051271
- PFDN4 (prefoldin subunit 4): chromatin immunoprecipitation assay, inferred by curator [ReMap, TRRUST]; PMID 29126285, 29087512, 19051271
- RUNX2 (RUNX family transcription factor 2): inferred by curator [TRRUST]; PMID 21503964, 12270142, 22641097, 21931630, 29087512
- NR2F1 (nuclear receptor subfamily 2 group F member 1): chromatin immunoprecipitation assay, inferred by curator [GTRD, ReMap, TRRUST]; PMID 29126285, 29087512, 19051271, 27924024
- F2R (coagulation factor II thrombin receptor): inferred by curator [TRRUST]; PMID 29087512, 19051271
- FOSL1 (FOS like 1, AP-1 transcription factor subunit): chromatin immunoprecipitation assay, inferred by curator [GTRD, IntAct_via_DoRothEA, ReMap]; PMID 29126285, 27924024, 24234451, 24029232
- FOS (Fos proto-oncogene, AP-1 transcription factor subunit): chromatin immunoprecipitation assay, inferred by curator [IntAct_via_DoRothEA, ReMap, TRRUST]; PMID 29126285, 19051271, 24234451, 24029232, 29087512
- ITGB1 (integrin subunit beta 1): inferred by curator [TRRUST]; PMID 29087512, 17487558
- AKR1C2 (aldo-keto reductase family 1 member C2): inferred by curator [TRRUST]; PMID 29087512, 19051271
- BMI1 (BMI1 proto-oncogene, polycomb ring finger): inferred by curator [TRRUST]; PMID 29087512, 21876555
- ESR1 (estrogen receptor 1): inferred by curator [IntAct_via_DoRothEA, TRRUST]; PMID 22056872, 29087512, 24234451
- ERBB3 (erb-b2 receptor tyrosine kinase 3): inferred by curator [TRRUST]; PMID 29087512, 19051271
- CD44 (CD44 molecule (IN blood group)): inferred by curator [TRRUST]; PMID 29087512, 17487558
- MMP1 (matrix metallopeptidase 1): inferred by curator [TRRUST]; PMID 23222305, 29087512
- KLF17 (KLF transcription factor 17): inferred by curator [TRRUST]; PMID 29087512, 24220291
